# iron-sulfur cluster assembly

Organism: Schizosaccharomyces pombe
Source: Gene Ontology annotations
Aspect: biological process
Evidence codes: IBA biological aspect of ancestor; IC inferred by curator; IDA direct assay; IEA electronic annotation; IMP mutant phenotype; ISO sequence orthology; ISS sequence or structural similarity

The incorporation of iron and exogenous sulfur into a metallo-sulfur cluster.

Genes annotated directly (12):
- atm1 (ABC family Fe transporter Atm1): involved in, ISO PMID:26099175
- cia2 (sister chromatid cohesion protein): involved in, ISO
- isa1 (Fe-sulfur protein Isa1): involved in, IDA PMID:11941510; IEA; IBA
- isu1 (Fe-sulfur cluster assembly protein Isu1): involved in, IMP PMID:11939799; IEA
- mms19 (TFIIH regulator Mms19): involved in, ISO
- mrs3 (mitochondrial iron ion transporter): involved in, IC
- nar1 (iron hydrogenase): involved in, ISS; IBA
- nfs1 (cysteine desulfurase Nfs1): involved in, IBA; IEA
- nfu1 (NifU-like protein nfu1): involved in, IEA
- SPOM_SPAC4G8.08 (mitochondrial iron ion transporter): involved in, IC
- ssc1 (chaperone Ssc1): involved in, IBA
- tah18 (NADPH-dependent diflavin oxidoreductase Tah18): involved in, IEA

Genes annotated directly: involved in, IEA; IBA (6):
dre2, fxn1, isa2, isd11, nbp35, SPOM_SPAC806.02C

Further genes annotated to more specific terms (8):
iba57, uvi31, SPOM_SPAC4H3.09, grx5, arh1, mge1, etp1, jac1

Identifier: GO:0016226
Synonyms: iron-sulphur cluster assembly
Parent terms: is a metallo-sulfur cluster assembly
Child terms with annotated genes: [2Fe-2S] cluster assembly (11); [4Fe-4S] cluster assembly (8)
